PD230906
Homo sapiens, Probes & Drugs

Targets (16):
- ALDH1A1 (aldehyde dehydrogenase 1 family member A1): biochemical pActivity 4.6
- CYP2C9 (cytochrome P450 family 2 subfamily C member 9): biochemical pActivity 5.55
- CYP2C19 (cytochrome P450 family 2 subfamily C member 19): biochemical pActivity 5.05
- FTL (ferritin light chain): biochemical pActivity 4.45
- CYP3A4 (cytochrome P450 family 3 subfamily A member 4): biochemical pActivity 4.8
- HTT (huntingtin): biochemical pActivity 5.9
- FFP: biochemical pActivity 4.6
- MEN1 (menin 1): biochemical pActivity 4.55
- MAPT (microtubule associated protein tau): biochemical pActivity 4.78
- KDM4E (lysine demethylase 4E): biochemical pActivity 4.4
- KMT2A (lysine methyltransferase 2A): biochemical pActivity 4.55
- LMNA (lamin A/C): biochemical pActivity 5.55
- CYP1A2 (cytochrome P450 family 1 subfamily A member 2): biochemical pActivity 5.35
- CYP2D6 (cytochrome P450 family 2 subfamily D member 6 (gene/pseudogene)): biochemical pActivity 4.8
- NPC1 (NPC intracellular cholesterol transporter 1): biochemical pActivity 5.3
- RAB9A (RAB9A, member RAS oncogene family): biochemical pActivity 5.45
